# peripheral neuropathy

Organism: Homo sapiens
Source: GenCC gene-disease validity submissions

Genes (4):
- ARHGEF10 (Rho guanine nucleotide exchange factor 10): limited (autosomal dominant, Ambry Genetics)
- HADHB (hydroxyacyl-CoA dehydrogenase trifunctional multienzyme complex subunit beta): limited (autosomal recessive, LiferaOmics) PMID:24314034 PMID:30682426
- NRG1 (neuregulin 1): limited (autosomal dominant, PanelApp Australia) PMID:35485770
- PCK2 (phosphoenolpyruvate carboxykinase 2, mitochondrial): moderate (autosomal recessive, PanelApp Australia) PMID:36845668

Identifier: MONDO:0005244
